Phenotype: embryo tumor
Species: Mus musculus
Database: Mouse Genome Informatics, Mammalian Phenotype annotations of single-gene genotypes
Description: presence of an unspecified tumor or aberrant growth in a prenatal organism
Identifier: MP:0014018
Synonyms: embryo tumour
Parent terms: is a abnormal tumor incidence

Genes whose perturbation gives this phenotype (18):
- Actn4 (actinin alpha 4): Actn4<tm1a(EUCOMM)Wtsi>/Actn4<tm1a(EUCOMM)Wtsi>
- Auts2 (autism susceptibility candidate 2): Auts2<em1(IMPC)Wtsi>/Auts2<em1(IMPC)Wtsi>
- B9d2 (B9 protein domain 2): B9d2<tm1a(EUCOMM)Wtsi>/B9d2<tm1a(EUCOMM)Wtsi>
- Cmip (c-Maf inducing protein): Cmip<tm1a(EUCOMM)Wtsi>/Cmip<tm1a(EUCOMM)Wtsi>
- Col4a2 (collagen, type IV, alpha 2): Col4a2<em1(IMPC)Wtsi>/Col4a2<em1(IMPC)Wtsi>
- Coro1c (coronin, actin binding protein 1C): Coro1c<tm1a(KOMP)Wtsi>/Coro1c<tm1a(KOMP)Wtsi>
- Dmxl2 (Dmx-like 2): Dmxl2<tm1a(EUCOMM)Wtsi>/Dmxl2<tm1a(EUCOMM)Wtsi>
- Ehbp1l1 (EH domain binding protein 1-like 1): Ehbp1l1<tm1a(EUCOMM)Wtsi>/Ehbp1l1<tm1a(EUCOMM)Wtsi>
- Flvcr2 (feline leukemia virus subgroup C cellular receptor 2): Flvcr2<tm1a(EUCOMM)Hmgu>/Flvcr2<tm1a(EUCOMM)Hmgu>
- Fut8 (fucosyltransferase 8): Fut8<em1(IMPC)Wtsi>/Fut8<em1(IMPC)Wtsi>
- Gas2l2 (growth arrest-specific 2 like 2): Gas2l2<tm1a(KOMP)Wtsi>/Gas2l2<tm1a(KOMP)Wtsi>
- Gm5544 (predicted gene 5544): Gm5544<tm1a(KOMP)Wtsi>/Gm5544<tm1a(KOMP)Wtsi>
- H13 (histocompatibility 13): H13<tm1b(KOMP)Wtsi>/H13<tm1b(KOMP)Wtsi>
- Kifbp (kinesin family binding protein): Kifbp<tm1a(KOMP)Wtsi>/Kifbp<tm1a(KOMP)Wtsi>
- Prmt7 (protein arginine N-methyltransferase 7): Prmt7<tm1a(EUCOMM)Wtsi>/Prmt7<tm1a(EUCOMM)Wtsi>
- Pthlh (parathyroid hormone-like peptide): Pthlh<tm1a(KOMP)Wtsi>/Pthlh<tm1a(KOMP)Wtsi>
- Slc20a2 (solute carrier family 20, member 2): Slc20a2<tm1a(EUCOMM)Wtsi>/Slc20a2<tm1a(EUCOMM)Wtsi>
- Xpnpep1 (X-prolyl aminopeptidase (aminopeptidase P) 1, soluble): Xpnpep1<tm1a(KOMP)Wtsi>/Xpnpep1<tm1a(KOMP)Wtsi>
